Organism: Homo sapiens
Source: miEAA, NPInter precursor

microRNAs (2):
- hsa-mir-6838
- hsa-mir-107

microRNA set: RPLP2
